# FKBP prolyl isomerase family (FKBP)

Organism: Homo sapiens
Source: HGNC gene groups

References: PMID:29587629.

Members (18):
FKBPL FKBP4 AIP FKBP11 FKBP10 FKBP8 FKBP1A FKBP15 FKBP5 FKBP1C FKBP7 FKBP14 FKBP2 FKBP6 AIPL1 FKBP9 FKBP1B FKBP3

Identifier: HGNC group 910
Parent terms: subgroup of Immunophilins
